# farnesol metabolic process

Organism: Arabidopsis thaliana
Source: Gene Ontology annotations
Aspect: biological process
Evidence codes: IBA biological aspect of ancestor; IDA direct assay; IMP mutant phenotype

The chemical reactions and pathways involving the sesquiterpenoid alcohol farnesol, 3,7,11-trimethyl-2,6,10,dodecatrien-1-ol.

Genes annotated directly (2):
- FLDH (NAD(P)-binding Rossmann-fold superfamily protein): acts upstream of or within, IDA PMID:20807998
- FOLK (Phosphatidate cytidylyltransferase family protein): acts upstream of or within, IMP PMID:21395888 | involved in, IBA

Identifier: GO:0016487
Synonyms: farnesol metabolism
Parent terms: is a sesquiterpenoid metabolic process; is a polyprenol metabolic process; is a primary alcohol metabolic process
